microRNA set: regulation of synaptic growth at neuromuscular junction
Species: Homo sapiens
Database: miEAA, miRPathDB GO Biological process mature

microRNAs (1):
hsa-miR-605-5p
